LAMA5 (Homo sapiens): relations recorded in MSigDB transcription factor motif sets

LAMA5 has its expression controlled by MAZ; MYOD1; PPARA [PMID 19710929]; REPIN1; SP1; TCF3.